CHMP1B
Homo sapiens, miEAA, NPInter precursor

microRNAs (3):
hsa-mir-181c, hsa-mir-181d, hsa-mir-210
